# macular degeneration

Organism: Drosophila melanogaster
Source: Alliance of Genome Resources disease annotations
Evidence codes: IEA electronic annotation

A retinal degeneration characterized by gradual deterioration of light-sensing cells in the tissues at the back of the eye and has symptom vision loss.

Associated genes (53):
- Hsp23 (Heat shock protein 23): marker via orthology, IEA based on Cryab (Rno)
- Spn47C (Serpin 47C): marker via orthology, IEA based on Serpinf1 (Rno)
- dap (dacapo): marker via orthology, IEA based on CDKN1B (Hsa)
- Best1 (Bestrophin 1): implicated via orthology, IEA based on BEST1 (Hsa)
- Spn28Da (Serpin 28Da): marker via orthology, IEA based on Serpinf1 (Rno)
- Tehao (tehao): implicated via orthology, IEA based on TLR4 (Hsa)
- CG45067 (uncharacterized protein): implicated via orthology, IEA based on PROM1 (Hsa)
- eg (eagle): implicated via orthology, IEA based on ESR1 (Hsa)
- l(2)efl (lethal (2) essential for life): marker via orthology, IEA based on Cryab (Rno)
- Spn38F (Serpin 38F): marker via orthology, IEA based on Serpinf1 (Rno)
- Spn31A (Serpin 31A): marker via orthology, IEA based on Serpinf1 (Rno)
- Hsp26 (Heat shock protein 26): marker via orthology, IEA based on Cryab (Rno)
- Snmp1 (Sensory neuron membrane protein 1): implicated via orthology, IEA based on Cd36 (Rno)
- Spn88Ea (Serpin 88Ea): marker via orthology, IEA based on Serpinf1 (Rno)
- Spn43Aa (Serpin 43Aa): marker via orthology, IEA based on Serpinf1 (Rno)
- Best2 (Bestrophin 2): implicated via orthology, IEA based on BEST1 (Hsa)
- Snmp2 (Sensory neuron membrane protein 2): implicated via orthology, IEA based on Cd36 (Rno)
- promL (prominin-like): implicated via orthology, IEA based on PROM1 (Hsa)
- CG4461 (uncharacterized protein): marker via orthology, IEA based on Cryab (Rno)
- Spn28B (Serpin 28B): marker via orthology, IEA based on Serpinf1 (Rno)
- Spn42Dc (Serpin 42Dc): marker via orthology, IEA based on Serpinf1 (Rno)
- Spn55B (Serpin 55B): marker via orthology, IEA based on Serpinf1 (Rno)
- Spn88Eb (Serpin 88Eb): marker via orthology, IEA based on Serpinf1 (Rno)
- Hsp67Ba (Heat shock gene 67Ba): marker via orthology, IEA based on Cryab (Rno)
- Spn27A (Serpin 27A): marker via orthology, IEA based on SERPING1 (Hsa), Serpinf1 (Rno) | implicated via orthology, IEA based on SERPING1 (Hsa)
- Spn42Dd (Serpin 42Dd): marker via orthology, IEA based on Serpinf1 (Rno)
- tra2 (transformer 2): marker via orthology, IEA based on TRA2B (Hsa)
- Best3 (Bestrophin 3): implicated via orthology, IEA based on BEST1 (Hsa)
- Hsc70-4 (Heat shock protein 70 cognate 4): marker via orthology, IEA based on HSPA8 (Hsa)
- Spn28Dc (Serpin 28Dc): marker via orthology, IEA based on SERPINE1 (Hsa)
- ldd (lipid droplet defective): implicated via orthology, IEA based on ABCA4 (Hsa)
- Sod1 (Superoxide dismutase 1): marker via orthology, IEA based on SOD1 (Hsa)
- Spn53F (Serpin 53F): marker via orthology, IEA based on Serpinf1 (Rno)
- Pvr (PDGF- and VEGF-receptor related): implicated via orthology, IEA based on KDR (Hsa)
- Sirt1 (Sirtuin 1): marker via orthology, IEA based on SIRT1 (Hsa)
- cnc (cap-n-collar): implicated via orthology, IEA based on NFE2L2 (Hsa)
- HtrA2 (HTRA2-related serine protease): implicated via orthology, IEA based on HTRA1 (Hsa)
- Hsp22 (Heat shock protein 22): marker via orthology, IEA based on Cryab (Rno)
- Spn28F (Serpin 28F): marker via orthology, IEA based on Serpinf1 (Rno)
- mt:ND4 (mitochondrial NADH-ubiquinone oxidoreductase chain 4): implicated via orthology, IEA based on MT-ND4 (Hsa)
- AdipoR (Adiponectin receptor): implicated via orthology, IEA based on ADIPOR1 (Hsa)
- Spn85F (Serpin 85F): marker via orthology, IEA based on SERPINF1 (Hsa)
- Sod3 (Superoxide dismutase 3): marker via orthology, IEA based on SOD1 (Hsa)
- Hsc70-1 (Heat shock protein 70 cognate 1): marker via orthology, IEA based on HSPA8 (Hsa)
- Tl (Toll): implicated via orthology, IEA based on TLR4 (Hsa)
- dpp (decapentaplegic): marker via orthology, IEA based on BMP4 (Hsa)
- Xpd (Xeroderma pigmentosum D): implicated via orthology, IEA based on ERCC2 (Hsa)
- srl (spargel): implicated via orthology, IEA based on PPARGC1A (Hsa)
- stg1 (stargazin-like protein): implicated via orthology, IEA based on CACNG3 (Hsa)
- CG13133 (uncharacterized protein): marker via orthology, IEA based on Cryab (Rno)
- nec (necrotic): marker via orthology, IEA based on Serpinf1 (Rno)
- Hsp67Bc (Heat shock gene 67Bc): marker via orthology, IEA based on Cryab (Rno)
- CG43366 (uncharacterized protein): marker via orthology, IEA based on SERPINF1 (Hsa)

Further genes annotated to more specific terms (27):
LpR1, GstT1, Nos, CG9550, GstT4, fw, InR, Elo68beta, Rx, Loxl2, GstT2, Elo68alpha, AnxB9, GstT3, alpha-Cat, Toll-9, Hasp, LpR2, CG7560, MAPk-Ak2, sima, Pvf1, Sod2, CG31637, Timp,
Prdm13, CG9095

Identifier: DOID:4448
Synonyms: macular degeneration of retina; macular degenerations; macular dystrophies; macular dystrophy; MACULAR DYSTROPHY WITH OR WITHOUT CONE DYSFUNCTION; MACULAR DYSTROPHY WITH OR WITHOUT EXTRAOCULAR FEATURES
Parent terms: is a retinal degeneration; is a Diseases of the Aged
Child terms with annotated genes: vitelliform macular dystrophy (4); bestrophinopathy (3); patterned macular dystrophy (3); retinitis pigmentosa 91 (1); retinal macular dystrophy (5); Sorsby's fundus dystrophy (1); Kuhnt-Junius degeneration (16); degeneration of macula and posterior pole (28); macular retinal edema (7)
